Set: wing
Species: Drosophila melanogaster
Database: FlyEnrichr library Anatomy GeneRIF Predicted zscore
Set type: genes predicted for the term from their co-expression with genes already linked to it

Genes (11):
ds, en, wg, Inx3, N, Inx2, ed, Wnt5, hh, ci, shg
